Organism: Rattus norvegicus
Source: Gene Ontology annotations
Aspect: biological process
Evidence codes: IEA electronic annotation; ISO sequence orthology; ISS sequence or structural similarity

Genes annotated directly (6):
- Bap1 (BRCA1 associated deubiquitinase 1): involved in, IEA; ISO
- Dhrs7b (dehydrogenase/reductase 7B): involved in, ISO
- Fasn (fatty acid synthase): involved in, ISO
- Jagn1 (jagunal vesicle mediated transporter 1): involved in, ISS; ISO
- Lbr (lamin B receptor): involved in, ISS; ISO
- Lef1 (lymphoid enhancer binding factor 1): involved in, ISO

Genes annotated directly: acts upstream of or within, ISO (5):
- Fam3c (FAM3 metabolism regulating signaling molecule C)
- Csf2 (colony stimulating factor 2)
- Ap3b1 (adaptor related protein complex 3 subunit beta 1)
- Il17c (interleukin 17C)
- Fosl2 (FOS like 2, AP-1 transcription factor subunit)

Shown not to apply (1):
- Jagn1 : involved in, ISO

GO term: neutrophil differentiation
The process in which a myeloid precursor cell acquires the specialized features of a neutrophil.
Identifier: GO:0030223
Synonyms: neutrophil cell differentiation; neutrophil granulocyte differentiation; neutrophil granulocytopoiesis
Parent terms: is a granulocyte differentiation
